# PMC10134333-CAM4-12-8445-s002.docx-0-AKT1 AKT1

Organism: Homo sapiens
Source: Enrichr library Rummagene kinases
Set type: gene sets mined from supplementary tables of open-access papers
Resource: https://rummagene.com/

Genes (19):
- ERBB4 (erb-b2 receptor tyrosine kinase 4)
- IKZF1 (IKAROS family zinc finger 1)
- MTOR (mechanistic target of rapamycin kinase)
- FAS (Fas cell surface death receptor)
- PTEN (phosphatase and tensin homolog)
- PHF6 (PHD finger protein 6)
- STK11 (serine/threonine kinase 11)
- CREBBP (CREB binding lysine acetyltransferase)
- DICER1 (dicer 1, ribonuclease III)
- CD79B (CD79b molecule)
- FUBP1 (far upstream element binding protein 1)
- TSHR (thyroid stimulating hormone receptor)
- SF3B1 (splicing factor 3b subunit 1)
- KIT (KIT proto-oncogene, receptor tyrosine kinase)
- MAP4K3 (mitogen-activated protein kinase kinase kinase kinase 3)
- ASXL1 (ASXL transcriptional regulator 1)
- GRIN2A (glutamate ionotropic receptor NMDA type subunit 2A)
- BRCA2 (BRCA2 DNA repair associated)
- NOTCH1 (notch receptor 1)

Study: PMC10134333
